Esophageal progenitor cell, Duodenum
Homo sapiens, CellMarker 2.0

Papers: Human gastrointestinal epithelia of the esophagus, stomach, and duodenum resolved at single-cell resolution. Cell reports 2021 (PMID 33691112)
Tissue: Duodenum
Condition: normal

Marker genes (2):
- COL17A1 (collagen type XVII alpha 1 chain): experiment (PMID 33691112)
- KRT15 (keratin 15): experiment (PMID 33691112)
